CAMLG (Homo sapiens): relations recorded in MSigDB transcription factor motif sets

CAMLG has its expression controlled by EN1; NR3C1; SP1; YY1.